# P granule disassembly

Organism: Caenorhabditis elegans
Source: Gene Ontology annotations
Aspect: biological process
Evidence codes: IGI genetic interaction; IMP mutant phenotype

The disaggregation of a P granule into its constituent components.

Genes annotated directly (3):
- meg-1 (Protein meg-1): involved in, IGI with meg-2 PMID:25535836; IGI with pptr-1 (happens during establishment of cell polarity; occurs in P0) PMID:25535836
- meg-2 (Protein meg-2): involved in, IGI with meg-1 PMID:25535836
- mbk-2 (Dual specificity tyrosine-phosphorylation-regulated kinase mbk-2): involved in, IGI with pptr-2, pptr-1 (happens during establishment of cell polarity; occurs in P0) PMID:25535836; IMP (happens during establishment of cell polarity; occurs in P0) PMID:25535836

Identifier: GO:1903864
Synonyms: germline granule disassembly; polar granule disassembly
Parent terms: is a P granule organization; is a organelle disassembly
